# negative regulation of blood vessel branching

Organism: Mus musculus
Source: Gene Ontology annotations
Aspect: biological process
Evidence codes: ISO sequence orthology

Any process that stops, prevents or reduces the frequency, rate or extent of blood vessel branching.

Genes annotated directly (1):
- Ctnnd1 (catenin delta 1): involved in, ISO

Identifier: GO:1905554
Synonyms: down regulation of branching involved in blood vessel morphogenesis; down regulation of patterning of blood vessels; down-regulation of branching involved in blood vessel morphogenesis; down-regulation of patterning of blood vessels; downregulation of branching involved in blood vessel morphogenesis; downregulation of patterning of blood vessels
Parent terms: is a negative regulation of angiogenesis; is a negative regulation of morphogenesis of an epithelium; is a regulation of blood vessel branching
Regulates: negatively regulates branching involved in blood vessel morphogenesis
